# dUTP biosynthetic process

Organism: Macaca mulatta
Source: Gene Ontology annotations
Aspect: biological process
Evidence codes: IEA electronic annotation

The chemical reactions and pathways resulting in the formation of dUTP, deoxyuridine (5'-)triphosphate.

Genes annotated directly (1):
- CDADC1 (cytidine and dCMP deaminase domain containing 1): involved in, IEA

Identifier: GO:0006229
Synonyms: dUTP anabolism; dUTP biosynthesis; dUTP formation; dUTP synthesis
Parent terms: is a deoxyribonucleoside triphosphate biosynthetic process; is a pyrimidine deoxyribonucleoside triphosphate biosynthetic process; is a pyrimidine deoxyribonucleotide biosynthetic process; is a dUTP metabolic process
